Organism: Homo sapiens
Source: Enrichr library Jensen DISEASES
Set type: genes associated with a disease
Resource: http://diseases.jensenlab.org/

Genes (54):
- ABCC8 (ATP binding cassette subfamily C member 8)
- ACE (angiotensin I converting enzyme)
- ADIPOQ (adiponectin, C1Q and collagen domain containing)
- AKT1 (AKT serine/threonine kinase 1)
- APOB (apolipoprotein B)
- CRP (C-reactive protein)
- EDN1 (endothelin 1)
- FOXO1 (forkhead box O1)
- G6PC1 (glucose-6-phosphatase catalytic subunit 1)
- GCG (glucagon)
- GCK (glucokinase)
- GHRL (ghrelin and obestatin prepropeptide)
- GIP (gastric inhibitory polypeptide)
- GLUD1 (glutamate dehydrogenase 1)
- GNRH1 (gonadotropin releasing hormone 1)
- HADH (hydroxyacyl-CoA dehydrogenase)
- HADHA (hydroxyacyl-CoA dehydrogenase trifunctional multienzyme complex subunit alpha)
- HNF4A (hepatocyte nuclear factor 4 alpha)
- IDE (insulin degrading enzyme)
- IGF1 (insulin like growth factor 1)
- IGF1R (insulin like growth factor 1 receptor)
- IGF2 (insulin like growth factor 2)
- IGFBP1 (insulin like growth factor binding protein 1)
- IGFBP3 (insulin like growth factor binding protein 3)
- IL6 (interleukin 6)
- INS (insulin)
- INSR (insulin receptor)
- IRS1 (insulin receptor substrate 1)
- IRS2 (insulin receptor substrate 2)
- KCNJ11 (potassium inwardly rectifying channel subfamily J member 11)
- LEPR (leptin receptor)
- LPL (lipoprotein lipase)
- MC4R (melanocortin 4 receptor)
- NOS3 (nitric oxide synthase 3)
- NPY (neuropeptide Y)
- POMC (proopiomelanocortin)
- PPARA (peroxisome proliferator activated receptor alpha)
- PPARG (peroxisome proliferator activated receptor gamma)
- PPY (pancreatic polypeptide)
- REN (renin)
- RETN (resistin)
- SERPINE1 (serpin family E member 1)
- SHBG (sex hormone binding globulin)
- SLC16A1 (solute carrier family 16 member 1)
- SLC2A1 (solute carrier family 2 member 1)
- SLC2A2 (solute carrier family 2 member 2)
- SLC2A4 (solute carrier family 2 member 4)
- SREBF1 (sterol regulatory element binding transcription factor 1)
- SST (somatostatin)
- SULT2A1 (sulfotransferase family 2A member 1)
- TBC1D4 (TBC1 domain family member 4)
- TNF (tumor necrosis factor)
- UCP2 (uncoupling protein 2)
- XK (X-linked Kx blood group antigen, Kell and VPS13A binding protein)

Gene set: Hyperinsulinism
